Organism: Homo sapiens
Source: miEAA, NPInter mature

microRNAs (1):
- hsa-miR-106a-3p

microRNA set: RP11-1006G14.4
